# negative regulation of interferon-beta production

Organism: Rattus norvegicus
Source: Gene Ontology annotations
Aspect: biological process
Evidence codes: IEA electronic annotation; ISO sequence orthology; ISS sequence or structural similarity

Any process that stops, prevents, or reduces the frequency, rate, or extent of interferon-beta production.

Genes annotated directly (2):
- Mir26b (microRNA 26b): acts upstream of, ISO
- Ppm1b (protein phosphatase, Mg2+/Mn2+ dependent, 1B): involved in, ISS; ISO

Genes annotated directly: involved in, ISO (7):
- Cactin (cactin, spliceosome C complex subunit)
- Yy1 (YY1 transcription factor)
- Nlrc3 (NLR family, CARD domain containing 3)
- Crebbp (CREB binding lysine acetyltransferase)
- Ptprs (protein tyrosine phosphatase, receptor type, S)
- Sirpa (signal-regulatory protein alpha)
- Traip (TRAF-interacting protein)

Genes annotated directly: involved in, IEA; ISO (4):
Relb, Rel, Pycard, Morc3

Genes annotated directly: acts upstream of or within, ISO (4):
Atg9a Ift54 Nlrx1 Nmi

Identifier: GO:0032688
Synonyms: down regulation of interferon-beta production; down-regulation of interferon-beta production; downregulation of interferon-beta production; negative regulation of IFN-beta production
Parent terms: is a negative regulation of type I interferon production; is a regulation of interferon-beta production
Regulates: negatively regulates interferon-beta production
